# defense response to bacterium (GO:0042742)

Organism: Caenorhabditis elegans
Source: WormEnrichr library GO Biological Process GeneRIF Predicted zscore
Set type: genes predicted for the term from their co-expression with genes already linked to it

Genes (200):
aat-5, abts-3, ace-2, acy-3, aex-3, akap-1, ampd-1, atgp-1, azin-1, bam-2, bar-1, C14A4.12, C26D10.6, C34F6.10, camt-1, catp-7, ccb-1, ccch-1, cdk-14, cdka-1, ceh-18, cest-26, ckr-2, clip-1, cpna-1,
cpna-5, daf-5, deb-1, dgk-1, dgk-5, DH11.5, dlk-1, dnbp-1, dyc-1, dyn-1, egl-10, egl-15, egl-19, egl-2, egl-4, egl-44, egl-8, eps-8, exc-5, exc-7, F21D12.3, F26F12.3, F28C1.3, F28E10.1, F32B5.6,
F32B5.7, F43B10.1, F46G10.2, F54D1.6, fbxl-1, fln-2, fmil-1, frm-3, frm-7, gbb-1, gei-1, gfrl-1, gid-2, gpcp-1, H10E21.5, hda-4, hif-1, hlh-30, ifo-1, ilcr-1, inx-1, ist-1, itx-1, jip-1, jph-1,
K05F1.6, kcc-2, kin-1, kin-2, kin-29, kin-36, klp-4, lec-3, let-756, lev-10, lfi-1, lgc-39, lim-9, lin-14, lin-18, lin-59, madf-9, marc-5, mbl-1, mca-2, mca-3, mef-2, mgl-2, mig-39, mlk-1,
mpz-1, mrp-1, ncr-1, ncs-2, ncx-2, nep-11, nep-2, nep-21, nep-26, nfki-1, nhr-1, nhr-14, nhr-3, nhr-45, nhr-88, nhx-4, nkb-1, nkb-3, nlg-1, nrx-1, olrn-1, par-1, pat-12, pde-1, pde-4,
pde-6, pdfr-1, pef-1, pes-7, pitp-1, pkc-1, plc-1, ptl-1, ptp-1, ptp-3, qui-1, ras-1, rbf-1, rfip-1, rga-5, rgs-6, rig-6, rpy-1, rskn-2, saeg-1, sem-4, sipa-1, slo-1, sma-9, soc-2,
spv-1, svh-5, T01E8.1, T12A7.2, T13H5.1, T23F2.2, T28D6.4, tax-6, tmc-1, tmem-184, tom-1, tpa-1, tps-1, trak-1, tub-2, twk-8, unc-1, unc-10, unc-103, unc-13, unc-14, unc-16, unc-18, unc-2, unc-36,
unc-43, unc-49, unc-53, unc-64, unc-68, unc-7, unc-73, unc-79, unc-80, unc-82, unc-83, unc-9, unk-1, vhp-1, W05F2.4, W06H8.6, wdr-62, xbx-5, Y43E12A.2, Y54G2A.26, ZC190.4, ZC581.9, zfh-2, ZK470.2, zyx-1
